# intramanchette transport

Organism: Sus scrofa
Source: Gene Ontology annotations
Aspect: biological process
Evidence codes: IEA electronic annotation

The movement of vesicles and protein complexes carried out by molecular motors, kinesins and dynein, along the microtubule tracks within the manchette and by myosin along actin filaments.

Genes annotated directly (1):
- SPAG17 (sperm associated antigen 17): involved in, IEA

Identifier: GO:1990953
Parent terms: is a protein-containing complex localization; is a protein transport along microtubule; part of spermatid development
